cerebellar granule cell differentiation
Homo sapiens, Harmonizome dataset GO Biological Process Annotations 2015

The process in which neuroblasts acquire specialized structural and/or functional features that characterize the mature cerebellar granule cell. Differentiation includes the processes involved in commitment of a neuroblast to a granule cell fate. A granule cell is a glutamatergic interneuron found in the cerebellar cortex. (Gene Ontology, GO_0021707)

Link: http://amigo.geneontology.org/amigo/term/GO:0021707
Set type: biological process

Genes (9):
ATP2B2, CBLN1, GRID2, KNDC1, MTPN, NFIX, PROX1, ULK1, WNT7A
